# uracil phosphoribosyltransferase activity

Organism: Candida albicans SC5314
Source: Gene Ontology annotations
Aspect: molecular function
Evidence codes: ISS sequence or structural similarity

Catalysis of the reaction: diphosphate + UMP = 5-phospho-alpha-D-ribose 1-diphosphate + uracil.

Genes annotated directly (1):
- FUR1 (uracil phosphoribosyltransferase): enables, ISS PMID:15155225

Identifier: GO:0004845
Parent terms: is a pentosyltransferase activity
